# miR-410-3p (seed AUAUAAC)

Organism: Homo sapiens
Source: TargetScanHuman 8.0
Method: default predictions from seed matches in 3' UTRs; a lower score predicts stronger repression

Members: hsa-miR-410-3p AAUAUAACACAGAUGGCCUGU

Cumulative weighted context++ score -0.4 or lower (3):
- CBFB (core-binding factor subunit beta)
- DCTN6 (dynactin subunit 6)
- NPPC (natriuretic peptide C)

Score from -0.4 to -0.2 (25):
ATG16L1 TIGAR TEC LHX8 TMEM170B TEX14 TRAPPC3 DIMT1 OTX2 NETO1 ZZZ3 ARFIP1 NUP35 C18orf32 GLRB ADM FBXL3 HMGB1 TRPC1 SMAD7 MCFD2 GRHL3 CBX8 DCAF12L1 PPIL4

Score weaker than -0.2, or not scored (576):
ABHD13 ABLIM3 AC012215.1 ACTN4 ACVR1C ACVR2B ADCYAP1 ADD2 ADIPOR2 AFF1 AFF4 AGFG2 AGO3 AGPAT5 AHCTF1 AHSA2P AKIRIN1 ALG14 ANGPTL3 ANKRD12 APAF1 APEX1 APPBP2 ARFGEF2 ARHGAP24
ARHGAP35 ARHGAP39 ARHGAP5 ARHGEF40 ARID2 ARID4B ARK2N ARMC8 ARSG ATN1 ATP11A ATP1B2 ATP2B2 ATP8B2 B4GALT4 BAZ2A BAZ2B BCL9L BDNF BEND3 BEND4 BHLHE40 BLTP3B BMPR1A BMPR2
BNIP2 BRD3 BRD7 BRWD3 BSDC1 BTF3L4 BTG2 BTG3 C11orf87 C1orf21 C3orf70 CABCOCO1 CADM4 CALM1 CALN1 CAMK2N1 CAPN12 CARM1 CASK CBL CBX3 CCDC6 CCNA2 CCNT1 CD200
CD47 CDC42EP3 CDH11 CDK13 CDK14 CDK19 CDON CDS2 CEP15 CEP43 CEP97 CETN3 CFAP20 CFL2 CGNL1 CHD2 CHD7 CHIC2 CNKSR3 CNOT2 CNOT7 CNTN4 CNTNAP1 COBLL1 COL8A1
COPS7B COX15 COX20 CPEB3 CPEB4 CPED1 CPSF6 CREB5 CREBBP CRK CSF1 CSF2 CSNK1G1 CTC-432M15.3 CTDSPL2 CTNNBIP1 CTNND1 CUL4A CXCR5 CYBRD1 DACT1 DCAF5 DCAF7 DCDC2 DEK
DEPDC1 DGKH DGKI DHX40 DIAPH2 DIXDC1 DLG3 DMRTA2 DNAJB14 DNAJC19 DNMT3A DPYSL2 DTNA DTX4 DYNC1I2 EBF2 EFNA2 ELAVL4 ELFN2 ELK3 ELMO2 ELOA EMC2 EMC7 EMSY
ENOX2 ENTPD7 EPS8 ERCC8 ERG ERO1A ESM1 ESR1 ETS1 ETV3 ETV5 ETV6 EXTL3 EYA3 FASLG FBRS FBXL20 FBXO3 FBXO33 FBXO42 FGF7 FGFR3 FMC1-LUC7L2 FMNL2 FOSB
FOXD3 FOXF1 FOXP2 FOXQ1 FRMPD4 FRRS1L FZD1 FZD2 FZD5 FZD8 G3BP1 GAB1 GABPA GABPB2 GARRE1 GATA2 GDF6 GFPT1 GLCE GLIS3 GLRA3 GRAMD1B GRIA2 GRIN2B GSK3B
GTF2B GUCY1A2 H3-3B HACD2 HACE1 HAPLN1 HBEGF HCN1 HDAC1 HDIP1 HERPUD1 HEXIM1 HLF HNRNPA0 HNRNPA3 HNRNPU HOXA11 HOXB8 HOXC12 HOXD11 HS3ST1 HSPA4L HTR2A HTRA2 IFNAR2
IFRD1 IGF1 IGF2BP1 IGSF3 IL1RAPL1 IL4 ING2 IP6K1 IPO7 IQCK IRS1 ITCH ITGA9 ITPKB ITPRIPL2 KAT6A KCNJ3 KCTD16 KDM2A KDM3A KDM7A KIRREL1 KIT KLF12 KLF3
KLF6 KLF7 KLHL15 KLHL29 KLHL5 KLHL9 KMT2D KPNA6 KRIT1 LCOR LCORL LDLR LGALSL LIN7C LMTK2 LOXL3 LPCAT4 LRP6 LRRC4 LRRC40 LRRC58 LRRFIP2 LSAMP LUC7L2 LZTS3
MAFG MAGI3 MAML2 MAP3K12 MAP3K3 MAPK1 MAPRE2 MATR3 MBD5 MCAM MCMBP MDN1 MED13 METAP1 MEX3D MFAP3L MGA MIER1 MINAR1 MMP14 MMP16 MNX1 MOB1B MSL2 MTDH
MTMR12 MTRF1 MXD1 MYH9 MYNN NAA35 NCOA5 NDFIP2 NDNF NDST1 NDST4 NEXMIF NFAT5 NFIB NFKBIZ NMNAT3 NMT1 NOL4L NOL7 NPTX2 NR2F2 NR3C1 NRDE2 NRXN3 NTN1
NUDT21 NUDT3 NUFIP2 NUMB OSBP OSBPL3 PALS2 PAPPA PAPPA2 PARD3B PARD6G PARG PBRM1 PCDH8 PCGF5 PCNP PCNX1 PCSK5 PDE3A PDE8B PDPK1 PDZD2 PIK3IP1 PJA2 PLA2G4A
PLAGL2 PLCG2 PLEKHA3 PLEKHM2 PLPP3 PLXDC2 PLXNA2 PLXNC1 PMEPA1 POGZ POU3F3 PPARGC1B PPFIBP1 PPIP5K2 PPM1H PPP1R3F PPP1R9A PREX1 PRIMA1 PRKAR2B PRKD1 PRR12 PRRC2B PRRX1 PRUNE2
PSD2 PTEN PTGFRN PTPRB QKI RAB21 RAB4A RAB6B RAB8B RAI1 RAI14 RANBP10 RAP1A RAPGEF2 RAPGEF6 RASAL2 RASSF8 RBM3 RBMS2 RC3H1 RCC2 RCOR1 RDX RELCH RERE
RFTN2 RGMB RGS16 RGS17 RHEB RHOBTB2 RIC1 RIPOR2 RNF150 RNF214 RNF4 RNF44 ROCK2 RORA RORB RP11-644F5.10 RP11-770J1.4 RPL17-C18orf32 RPS6KA3 RRAGD RTN4RL1 SAMD4A SAMD4B SAR1B SASH1
SAV1 SCAI SCAMP5 SCN2B SENP3 SERBP1 SERTAD4 SETD3 SF1 SFMBT2 SH3GLB1 SH3PXD2A SH3RF3 SHOC2 SIRAL1 SKAP2 SLC24A2 SLC25A16 SLC25A3 SLC25A42 SLC2A1 SLC2A12 SLC2A13 SLC30A1 SLC34A2
SLC36A3 SLC41A2 SLC44A1 SLC71A1 SLC8A1 SLC9A7 SLIT3 SLITRK3 SMAD2 SMAD6 SMPX SNIP1 SNTB1 SNTB2 SNTG1 SNX2 SNX27 SORL1 SORT1 SOX21 SOX7 SP3 SP4 SPRED1 SRCIN1
SSBP2 ST18 ST6GAL2 ST8SIA4 STARD13 STAT3 STAU2 STIMATE STRN STRN3 SUSD6 SYP SYT14 TAFA5 TBC1D15 TBX18 TBX20 TBX4 TBX5 TCEAL1 TCERG1 TCF4 TEAD1 TEAD3 TENT2
TGFBR2 TM4SF1 TMED4 TMEFF2 TMEM106B TMEM108 TMEM132B TMEM158 TMEM64 TMTC1 TNFRSF10B TNPO1 TNRC18 TNRC6C TNS1 TOGARAM2 TPPP TRERF1 TRIOBP TRPV3 TSC22D1 TTBK2 TTYH3 TUT4 TYRP1
UBE2B UBE2H UBE2I UBE2W UBR3 UBTF UBXN7 UNC5D UNCX USP1 USP6NL VAMP2 VANGL2 VAT1L VCL VCP VTI1A VWC2 WDR31 WDR82 WHRN WNT11 WNT3 WNT7B WNT9B
WWC1 XIAP YAF2 YIPF4 YY1 YY2 ZBTB20 ZBTB7A ZBTB8B ZC3H12C ZC3H6 ZC3H7B ZDBF2 ZDHHC20 ZDHHC5 ZER1 ZFAND5 ZFX ZKSCAN1 ZNF146 ZNF207 ZNF384 ZNF592 ZNF609 ZNRF1
ZNRF2
